CCDC85B
Homo sapiens, Harmonizome dataset Pathway Commons Protein-Protein Interactions

coiled-coil domain containing 85B. Hepatitis delta virus (HDV) is a pathogenic human virus whose RNA genome and replication cycle resemble those of plant viroids. Delta-interacting protein A (DIPA), a cellular gene product, has been found to have homology to hepatitis delta virus antigen (HDAg). DIPA interacts with the viral antigen, HDAg, and can affect HDV replication in vitro. [provided by RefSeq, Jul 2008] (NCBI Entrez Gene Database, 11007)

Link: http://www.ncbi.nlm.nih.gov/gene/11007
Set type: interacting protein
Association: protein-protein associations from low-throughput or high-throughput protein-protein interaction data
Measurement: association by data aggregation

Genes (201):
A2ML1, ADISSP, AGGF1, AKAP17A, AKIRIN2, ANXA1, APEX2, AQP1, ATOSB, AZGP1, BEX2, BEX3, C19orf25, C21orf91, C8orf48, CARD9, CATSPERT, CCDC112, CCDC116, CCDC120, CCDC33, CCDC85C, CCNK, CDCA2, CDK18,
CDKN1A, CEP70, CFAP53, CHCHD3, CHLSN, CNST, COPS4, CPVL, CSNK2B, CSTA, CTSD, CWC25, DDB1, DEPP1, DEUP1, DNAAF10, DOK5, DTNB, DUSP13B, DVL1, DVL2, DVL3, EIF3H, ENKD1, EPS8,
ERBIN, EXOC7, EXOC8, EZH2, FAM107A, FAM124B, FAM13C, FAM27E3, FAM50B, FASTKD5, FBF1, FCHSD2, FNDC11, FXR2, G3BP1, GCC1, GFI1B, GGCT, GPANK1, HMG20B, HNRNPC, HSPA4, HSPH1, IKZF5, KANSL1,
KCMF1, KIAA0408, KIF18A, KRT17, KRT18, KRT20, KRT6A, LDOC1, LMO3, LMTK2, LNX1, LZTS2, MBIP, MCM10, MCRS1, MEAF6, MKI67, MOAP1, MOB1A, MOB4, NDUFA5, NEK6, NIF3L1, NRIP1, NUP50,
NUP54, PARD3, PBXIP1, PCBP1, PDRG1, PFDN2, PFDN6, PIH1D1, PKN1, PLEKHF2, PLOD3, POLR2E, POLR2L, PPP1CA, PPP1CB, PPP1CC, PPP1R10, PPP1R11, PPP1R13B, PPP1R13L, PPP1R18, PPP1R2, PPP1R7, PPP1R8, PPP1R9A,
PPP1R9B, PPP3CB, PRC1, PRICKLE3, PRPF3, PSMA1, PSMC1, PSMC6, PSMF1, PTOV1, RALYL, RASSF7, RASSF8, RASSF9, RBBP4, RBM41, RBM7, RIBC2, RIF1, RNF8, RPAP3, RRP1B, RUVBL2, S100A7, SAPCD2,
SCNM1, SCRIB, SERPINB3, SERPINB4, SETD5, SF3A3, SHOC2, SIX1, SLU7, SMARCD1, SPATA46, SPRR2E, SYT17, SYTL4, TASOR2, TCEANC, TCHP, TCOF1, TEAD4, THAP7, TNNI1, TNNT1, TOX4, TP53BP2, TPRN,
TSPYL4, TTC14, TUBGCP4, URI1, USP2, UTP14A, UTP6, VANGL1, VPS72, WDR82, YLPM1, ZBTB16, ZBTB5, ZC2HC1C, ZFC3H1, ZFP36, ZFYVE9, ZNF165, ZNF205, ZNF250, ZNF337, ZNF417, ZNF426, ZNF638, ZNF764,
ZNF821
